RPI002 004205
Homo sapiens, miEAA, NPInter precursor

microRNAs (4):
hsa-mir-30c-1, hsa-mir-32, hsa-mir-411, hsa-mir-6807
